Organism: Rattus norvegicus
Source: Gene Ontology annotations
Aspect: biological process
Evidence codes: IDA direct assay; IEA electronic annotation; ISO sequence orthology; ISS sequence or structural similarity

Genes annotated directly (6):
- Dgat2 (diacylglycerol O-acyltransferase 2): involved in, IEA; ISO
- Fitm2 (fat storage-inducing transmembrane protein 2): involved in, ISS; IEA; ISO
- Ldah (lipid droplet associated hydrolase): involved in, ISS; IEA; ISO
- Pnpla2 (patatin like domain 2, triacylglycerol lipase): involved in, ISS; ISO
- Slc25a27 (solute carrier family 25, member 27): involved in, IDA PMID:16716360
- Xbp1 (X-box binding protein 1): involved in, ISS; ISO

Genes annotated directly: involved in, ISO (4):
- C1qtnf3 (C1q and TNF related 3)
- Fundc2 (FUN14 domain containing 2)
- Nr1h4 (nuclear receptor subfamily 1, group H, member 4)
- Sirt1 (sirtuin 1)

GO term: intracellular triglyceride homeostasis
A homeostatic process involved in the maintenance of a steady state level of triglyceride within a cell.
Identifier: GO:0035356
Synonyms: cellular triglyceride homeostasis
Parent terms: is a intracellular chemical homeostasis; is a triglyceride homeostasis
